Breast_Konstantinopoulos10_60genes
Homo sapiens, GeneSigDB

Supplementary Table 1; publicly available microarray data set that included tumor expression data from 61 patients with pathologically confirmed EOC  including 34 with BRCA1/2 germline mutations (n  18  BRCA1; n   16  BRCA2)  and 27 without either mutation (ie  sporadic cancers)

Tissue: Ovarian
Study organism: Human
Platform: affy_U133Plus2
Source paper: PMID 20547991, ST11

Genes (58):
ALPP APEX1 BST2 CCDC93 CCL4 CCN1 CD1D DAD1 ECHS1 ENG GBP1 GFI1 GGH GNAI3 GUCY1B1 HDAC1 HLA-A HLA-B HMGN2 IDUA LDHA LGMN MADCAM1 MGST2 MGST3
MMP7 MTAP NMI PCTP PDIA4 PMS1 POSTN PPP1CC PRAME PSTPIP1 RAD21 RAN RCN2 RGS1 ROS1 SAT1 SEH1L SEMA3F SERPINF2 SH3BGRL SKP1 SMC1A SNCA SPARC SRGN
TM9SF1 TNF UNC119B USP9X VEGFA VTN WAS WFDC2
